Organism: Homo sapiens
Source: Harmonizome dataset GO Molecular Function Annotations 2015
Set type: molecular function

Genes (46):
DUOX1 ASPDH DLD POR GRHPR HMGCR DPYD NOS3 NNT MTRR DECR1 FMO4 GAPDHS CBR3 FMO2 CRYZ ME1 SPR MTHFR TP53I3 FMO5 DHFR2 CRYZL1 PGD GMDS
H6PD MIOX CAT IDH1 KCNAB1 GSR GAPDH FASN NDOR1 CRYM NOX5 DHFR CBR4 TXNRD2 NOS2 NOX1 FMO1 G6PD NOS1 QDPR FMO3

Gene list: nadp binding
Link: http://amigo.geneontology.org/amigo/term/GO:0050661
